# Regulation of Macromolecule Biosynthetic Process (GO:0010556)

Organism: Homo sapiens
Source: Enrichr library GO Biological Process 2026
Set type: genes annotated to a Gene Ontology biological process
Resource: http://www.geneontology.org/

Genes (171):
TRIM49B, ST18, TOM1L1, TRIM43B, TRIM5, GDNF, PRDM9, POU5F1, MTPN, HMG20A, TRIM4, SETD2, RFPL4A, TMPRSS4, YBX1, CGGBP1, TGFBR1, JADE2, HMG20B, ANKRA2, RFPL3, SOX2, YBX2, STOX1, UTY,
TRIM43, SLC8A2, TRIM68, CCDC134, MITF, EOLA1, MED1, PHOX2B, RO60, STX3, ULK1, DPPA5, TRIM51, HNRNPD, HRG, APP, FEZF2, KDM6B, IHH, NANOG, TRIM75, KDM4B, BMI1, TRIM49C, PRDM13,
ZC3H12A, TRIM22, SHH, TSKU, ALPK2, KDM6A, SIRPA, TRIM11, MYC, ASCL1, HMHB1, PDGFA, AIF1, PTH, DHH, JADE3, CDK6, TP73, TRIM34, PRDM4, KDM4E, CHD6, TAPBP, TRIM49, RFPL4B,
TRIM6, TRIM17, MEGF8, TOB1, CRIP1, PTHLH, CDK4, NFKBIZ, KDM4A, NFKBID, ZNF22, PRDM12, RB1CC1, UNCX, TRIM64, IGF1, CDH1, HIF1A, GATA1, SLC8A1, PIN1, NELL1, TRIM44, MEFV, ZFP36L1,
FUBP1, TCF19, C1D, INSM1, PRDM6, TRIM39, YBX3, KDM4F, KAT7, CAVIN4, TRIM51G, CIAO3, STX1B, TXK, TRIM61, APLNR, PROX1, VHL, TOB2, HNRNPDL, TRIM77, TREM2, ADNP, PTPRC, TRIM21,
MEAF6, SART3, PSEN1, RABL3, TRIM64B, ING5, TRIM58, ACER2, TRIM60, JADE1, ATG13, ADNP2, AHR, RFPL2, FOXP1, CHD7, IFNB1, ATRAID, IL10, ATP1B1, AFF2, CEP128, TARDBP, UBAP2, EDN3,
LHX1, KDM4D, ZNF683, DAXX, ATXN7L3B, RFPL1, TRIM38, JARID2, TRIM49D1, TRIM48, PEG3, NKAPL, GNB3, MARF1, ING4, RFPL4AL1, TRIM64C, ATG101, HNRNPAB, KDM4C, ZNF711
